Organism: Xenopus tropicalis
Source: Alliance of Genome Resources disease annotations
Evidence codes: IEA electronic annotation

Associated genes (1):
- lamp2 (lysosomal-associated membrane protein 2): implicated via orthology, IEA based on LAMP2 (Hsa), Lamp2 (Mmu), Lamp2 (Rno)

Disease: Danon disease
A lysosomal storage disease that is characterized by cardiomyopathy, skeletal myopathy and intellectual disability and has material basis in mutations in the LAMP2 gene.
Identifier: DOID:0050437
Synonyms: Antopol disease; glycogen storage cardiomyopathies; glycogen storage cardiomyopathy; glycogen storage disease IIB; Glycogen Storage Disease Limited to the Heart; glycogen storage disease type 2B
Parent terms: is a cardiomyopathy; is a X-linked dominant disease; is a glycogen storage disease; is a lysosomal storage disease; is a X-Linked Intellectual Developmental Disorders
